Organism: Homo sapiens
Source: Enrichr library Rummagene kinases
Set type: gene sets mined from supplementary tables of open-access papers
Resource: https://rummagene.com/

Genes (22):
AREG, PPP2R5C, ATM, MDM4, PIK3C2B, CALML5, RBPJ, PRICKLE2, RPTOR, PIK3CA, IRAK1, ASH1L, FLNA, FGFR4, HSPA8, NFATC1, BMPR2, FBXW7, SOS2, LAMA1, CDC42, LRP2

Gene set: PMC4592753-13058 2015 642 MOESM7 ESM.xlsx-Mutated Genes In pathways-FGFR3 FGFR3
Study: PMC4592753
